Organism: Homo sapiens
Source: ChEA3, Enrichr query co-occurrence library
Content: the 300 genes that most often appear with the factor in gene lists submitted for enrichment analysis

Co-occurring genes (299):
DDOST, MRPS7, MRPS12, NCOA3, BHLHE40, EPRS1, DDR2, DNPEP, PRNP, ITM2C, MRPL41, P4HB, HSPA5, HYOU1, PXDN, PSMA7, POLR1B, HOOK2, SRMS, LRIG1, TRAF3, FANCA, CTDSP2, HSPA8, CALR,
ALDOA, GNPDA1, PDPK1, PKN1, RPN2, CYC1, RPN1, SEC61A1, NAPSA, HSP90B1, EGR1, SRPRA, AURKB, EIF5A, GAPDH, POLR1G, PPIB, ATP5F1B, VCP, CDKN1A, CCT3, MANF, SDF2L1, PRKCSH, RPS5,
PKM, ABCB1, ACTB, FASN, TMED9, SLC3A2, LRRC59, PSMB4, NEURL1, PDIA4, TPI1, GARS1, CSTB, EEF2, ENO1, ATP2A2, TUBB2A, PDIA6, PCNA, RPLP0, PHB2, DAD1, HSPA9, COPE, PPP1CA,
PITRM1, PFN1, RMRP, XBP1P1, SLC25A21, EIF6, HSPD1, LDHA, SSR4, TXNIP, MDH2, FEN1, RAN, GRN, PSMC4, FTH1, PRDX1, UQCRC1, TUBA4A, COX4I1, ATP1A1, TRIM28, HERPUD1, MYC, CEBPB,
HNRNPAB, PSMD8, LGALS1, HOOK1, STT3A, PGD, PGK1, PSMB3, HSP90AB1, SURF4, SLC35B1, EIF1, TFRC, ATP5F1A, HM13, ATP5F1D, DHX15, SRPRB, PSMC3, IDH2, PSMB6, PSMB5, BSG, SLC25A3, CTPS1,
MLEC, RPL18, LMNA, CTSD, CRELD2, HSPB1, SQSTM1, MYH9, GTPBP4, HMGCS1, ATP6V0B, RPS3, PPIF, TUBA1B, MTCH1, COX5A, MRPL12, SLC25A5, PRPF19, JUN, TMEM214, DDIT4, PRDX4, SDHB, S100A9,
CLPTM1L, CDK2AP2, CFL1, PIGU, RUVBL2, ARF4, TCP1, ACOD1, HSD17B10, NDUFV1, EDF1, CCT7, TIMM10, PSMD2, RPS14, MCM3, ARPC1B, PRMT1, SHMT2, H1-2, MCM4, RPL13A, MCM5, IMPDH2, FABP5P1,
TMED2, AARS1, PUF60, ACO2, DNAJB11, ANXA5, UBC, EIF4A1, SLC25A11, FADS1, RRM2, MCM6, CTSB, EIF3I, COX6B1, CCND1, ATF4, GSTP1, AHCY, ASNS, MLF2, NDUFS2, TUBB4B, CAPG, ATP6V0D1,
CCT4, PSMD3, ARHGDIA, SYVN1, RRBP1, YARS1, SEC13, CD81, NPM1, PLIN3, PDIA3, SNRPB, RHOB, PABPC1, MRPS34, TAGLN2, TOP2A, RPS2, NUCLEOLIN, MCM7, ACLY, HSP90AA1, MCL1, FARSA, SEC11C,
VIM, PCBP1, WARS1, RANGAP1, SLC1A5, RPS19, LMAN2, SSR2, EIF3B, GNB2, C1QBP, DUSP12, RPL19, FLNB, CDC20, MRPL17, HMGB2, CS, HMGA1, VARS1, STIP1, PHB1, PSMD4, POLR2D, ATP1B1,
HNRNPU, CDK4, MARS1, MKNK2, HDLBP, FDPS, S100A10, HSPH1, HNRNPA2B1, ZFP36, EIF4EBP1, H2AX, ESYT1, SLC25A39, STAT1, SSR3, ACTG1, NHERF1, AUP1, SERPINH1, SARS2, DUSP6, ANXA2, JUNB, CALU,
RPL12, NOL6, EIF3G, SOD1, B2M, HINT1, CCT5, EFHD2, UBA1, DDX21, GPS1, ARF1, PSMA5, ACSL1, COPB2, IARS1, CELSR1, RPL3, HSPE1, POR, INSIG1, SERPINB8, RPL35, EIF2S2

Transcription factor: PREB (prolactin regulatory element binding)
